microRNA set: LOC100506710
Species: Homo sapiens
Database: miEAA, NPInter mature

microRNAs (32):
- hsa-miR-212-5p
- hsa-miR-144-3p
- hsa-miR-301a-3p
- hsa-miR-369-3p
- hsa-miR-374b-3p
- hsa-miR-199a-5p
- hsa-miR-155-3p
- hsa-miR-106a-3p
- hsa-miR-130a-3p
- hsa-miR-130b-3p
- hsa-miR-5688
- hsa-miR-454-3p
- hsa-miR-142-3p
- hsa-miR-409-5p
- hsa-miR-374a-3p
- hsa-miR-186-3p
- hsa-miR-1298-5p
- hsa-miR-340-5p
- hsa-miR-129-5p
- hsa-miR-199b-5p
- hsa-miR-5590-3p
- hsa-miR-543
- hsa-miR-582-3p
- hsa-miR-495-3p
- hsa-miR-485-3p
- hsa-miR-301b-3p
- hsa-miR-877-3p
- hsa-miR-4458
- hsa-miR-4500
- hsa-miR-6884-5p
- hsa-miR-200a-5p
- hsa-miR-323a-3p
